Organism: Homo sapiens
Source: Probes & Drugs

Targets (7):
- RAB9A (RAB9A, member RAS oncogene family): biochemical pActivity 6.3
- NPC1 (NPC intracellular cholesterol transporter 1): biochemical pActivity 6.05
- POLB (DNA polymerase beta): biochemical pActivity 4.8
- SMN1 (survival of motor neuron 1, telomeric): biochemical pActivity 5.45
- HSP90AA1 (heat shock protein 90 alpha family class A member 1): biochemical pActivity 5.15
- AMPC: biochemical pActivity 4.45
- MAPT (microtubule associated protein tau): biochemical pActivity 4.75

Compound: PD227310
